Organism: Xenopus tropicalis
Source: Alliance of Genome Resources disease annotations
Evidence codes: IEA electronic annotation

Associated genes (1):
- cyb5a (cytochrome b5 type A (microsomal)): implicated via orthology, IEA based on CYB5A (Hsa)

Disease: methemoglobinemia and ambiguous genitalia
A disorder of sexual development characterized by severely reduced 17,20-lyase activity of CYP17A1, sex steroid deficiency with no deficiency in glucocorticoid and mineralocorticoid reserves, absent or disturbed pubertal development, and mild to severe methemoglobinemia that has material basis in homozygous or compound heterozygous mutation in the CYB5A gene on chromosome 18q22.3.
Identifier: DOID:0112316
Synonyms: CYB5A-related condition; METAG; methemoglobinemia due to deficiency of cytochrome B5; methemoglobinemia type IV; pure isolated 17,20-lyase deficiency
Parent terms: is a autosomal recessive disease; is a methemoglobinemia; is a disorder of sexual development
